# PMC4496176-oncotarget-06-8687-s002.xls-breast down-regulated-Unnamed 133

Organism: Homo sapiens
Source: Enrichr library Rummagene signatures
Set type: gene sets mined from supplementary tables of open-access papers
Resource: https://rummagene.com/

Labelled down (70):
C3, CR1, CR1L, CYBA, ELK1, FCGR1A, FCGR1BP, FCGR2A, FCGR2B, FCGR2C, FCGR3A, FCGR3B, FOS, HLA-DMA, HLA-DMB, HLA-DOA, HLA-DOB, HLA-DQA1, HLA-DQA2, HLA-DRA, HLA-DRB1, HLA-DRB3, HLA-DRB4, HLA-DRB5, IFNG,
IFNGR1, IFNGR2, IL10, IL12A, IL12B, IL1A, IL1B, IL4, IRAK1, IRAK4, ITGA4, ITGAM, ITGB1, ITGB2, JAK1, JAK2, JUN, MAP3K7, MAPK1, MAPK11, MAPK12, MAPK13, MAPK14, MAPK3, MARCKSL1,
MYD88, NCF2, NCF4, NFKB1, NFKBIA, NFKBIB, NOS2, PRKCB, PTGS2, PTPN6, RELA, TAB1, TAB2, TGFB1, TGFB2, TGFB3, TLR2, TLR4, TNF, TRAF6

Study: PMC4496176
